Organism: Homo sapiens
Source: Enrichr library Virus-Host PPI P-HIPSTer 2020
Set type: human proteins that interact, or are predicted to interact, with a virus or viral protein
Resource: http://phipster.org/

Genes (28):
CD101, CTLA4, CD8A, CD8B, THY1, HAPLN1, CD4, NPTN, IGSF9, LSAMP, JAML, YWHAQ, TRGV3, SCN1B, Q6P2N6, SIRPA, SIRPB2, CD7, CD244, MXRA8, GPA33, ITGA4, IGSF3, SIRPB1, JAM3,
VPREB3, IGSF6, PTPRD

Gene list: Adeno-associated virus - 2 major coat protein VP1
